# MXD3 (MAX dimerization protein 3)

Organism: Homo sapiens
Source: ChEA3, GTEx co-expression library
Content: the 300 genes whose expression follows the factor's most closely across GTEx samples

Co-expressed genes (300):
NCF4, RASGRP4, SLC12A9, ARL11, RGS19, S1PR4, DOK3, NFE2, FRAT2, HCK, SHKBP1, FUT7, SPI1, C19orf38, MSRB1, ST20, GPSM3, ZDHHC18, LINC00528, GRK6, LILRB3, GMIP, MYD88, IGSF6, LILRA2,
SELPLG, RHOG, VAV1, PEAK3, FPR1, NLRP12, GPR141, SIGLEC9, H3-3A, IL10RB, LILRA6, ARHGDIB, OSCAR, ICAM3, TREML2, TNFRSF10C, RARA-AS1, BIN2, TIPE2, C16orf54, AGTRAP, PSTPIP1, ZNF467, CYTH4, CKLF,
NCF2, PELATON, CLEC4A, CD300LF, DHRS13, FGD3, MYO1F, TYROBP, WAS, SIGLEC5, GMFG, SIRPB2, AP5B1, RNF149, RPS6KA1, CSF2RA, CYBC1, NCF1B, IL17RA, RGL4, CFP, SNX20, CDA, VIM-AS1, FGR,
ADGRE2, PYCARD, APOBEC3A, TLR1, PGS1, LINC00937, FRAT1, B9D2, NCF1C, TBXAS1, ALOX5, QTGAL, IFITM2, FCGR2A, ADAM8, FCER1G, C5AR2, FFAR2, SIRPB1, C3orf86P, TSEN34, LRRC25, PIK3CG, HCG27, RIN3,
ARRB2, MEFV, FCGR1BP, APOBR, VASP, NLRC4, XPO6, CEACAM4, STXBP2, IGFLR1, JAML, PPM1M, NCF4-AS1, SLC22A4, PIK3CD-AS1, CXCR1, IL18RAP, AQP9, JAK3, FPR2, NMI, SLC9A8, CST7, NFAM1, ADGRG3,
GAPT, APBB1IP, CSF3R, XKR8, PTAFR, BST1, PLBD1, ARHGAP9, SECTM1, LPAR2, VSIR, TLR8, PYGL, SIGLEC7, CEACAM21, STX10, LILRA1, LILRA5, SOWAHD, IMPDH1, LST1, TLR5, REM2, FLOT2, NAIP,
HRH2, SIGLEC14, ALOX5AP, P2RY13, LINC02285, CD53, TREML3P, LAT2, CARD8-AS1, CEACAM3, S100Z, EVI2B, ALPL, FAM157A, CPPED1, HBB, ARHGAP30, TNFSF13B, ITGAM, CIDEB, C1orf162, GLT1D1, TLR6, PRAM1, NCF1,
CYBA, HCLS1, RAB43, ARHGAP25, DPEP2, CLEC4E, LINC01270, MCTP2, PIRAT1, NFE4, HK3, CSF2RB, ABTB1, PSMB8-AS1, C3orf62, RAC2, ZNF746, UNC13D, MSL3, HAUS4, TRIM21, PPCDC, MAPK14, GPR65, MILR1,
USB1, KCNE1, FERMT3, SELL, DEF6, LINC01506, RGS18, GPR132, FCGR1A, ALPK1, RIPK3, RIPOR2, LAPTM5, CASP4, CD33, RNASEK, CORO1A, NME8, THEMIS2, CXCR2, OSTF1, CDC42SE1, TEPSIN, KCNE3, PADI4,
CR1, C14orf93, COTL1, CLEC4D, CD300C, TLR9, TMEM71, PROK2, ARPC4, MCEMP1, RAB24, LYN, TRIM25, VSTM1, LILRB2, ITGAX, PIK3CD, SENCR, TNFSF8, PLXNC1, B3GNT8, TALDO1, ITGB2, MOB3A, SMAP2,
IRAK4, HLA-C, GP9, ITGB2-AS1, CYB5R4, AOAH, MNDA, HBA2, ACAP1, EFHD2, SYK, GCA, CASP8, TASL, ADGRE1, SWSAP1, LITAF, ZNF230, PILRA, PTCRA, HPSE, TPK1, SLA, SP110, ADGRE3,
LCP1, SPATA1, LINC01410, VNN3P, R3HDM4, PPP4C, CARD16, CCR2, DYSF, LY96, FADD, SEMA4A, NCR1, LINC01271, LINC00243, PFKFB4, ST8SIA4, H2BC4, GIMAP2, LIMD2, GLIPR2, PIK3R5, AOAH-IT1, NADK, C5orf67
